Joubert syndrome 10
Xenopus tropicalis, Alliance of Genome Resources disease annotations

A Joubert syndrome that has material basis in X-linked recessive inheritance of mutation in the OFD1 gene on chromosome Xp22.2.

Identifier: DOID:0110981
Synonyms: JBTS10
Parent terms: is a Joubert syndrome; is a X-linked recessive disease; is a Muscle Hypotonia
Evidence codes: IEA electronic annotation

Associated genes (1):
- ofd1 (oral-facial-digital syndrome 1): implicated via orthology, IEA based on OFD1 (Hsa)
